# H3K27me3_T-cell acute lymphoblastic leukemia_hg19_1

Organism: Homo sapiens
Source: Harmonizome dataset ENCODE Transcription Factor Binding Site Profiles
Set type: transcription factor binding site profile
Association: gene-transcription factor binding site profile associations by binding of transcription factor near transcription start site of gene in cell line
Measurement: transcription factor DNA-binding by ChIP-seq

Genes (2161):
A1CF, A2ML1, AAA1, AACS, AADACL2, AAGAB, AAK1, AASDH, ABCA12, ABCA15P, ABCA2, ABCA7, ABCA8, ABCA9, ABCB9, ABCC1, ABCC12, ABCC2, ABCC4, ABCC5, ABCC8, ABCD2, ABCD3, ABCE1, ABCF2,
ABCG2, ABCG5, ABCG8, ABHD1, ABHD10, ABHD11, ABHD13, ABHD15, ABHD2, ABHD3, ABI2, ABI3BP, ABL2, ABLIM1, ABR, ABRAXAS1, ABTB2, ACACA, ACAD8, ACAD9, ACADSB, ACAP2, ACAP3, ACBD4, ACD,
ACE, ACE2, ACKR2, ACMSD, ACO2, ACOT4, ACOT7, ACOT8, ACOX3, ACP1, ACP3, ACR, ACSBG1, ACSF3, ACSL1, ACSL6, ACSM1, ACSM3, ACSS1, ACSS2, ACTA2, ACTC1, ACTL6B, ACTL9, ACTMAP,
ACTN1, ACTR3B, ACVR2B, ACVRL1, ACY1, ADAM11, ADAM19, ADAM20P1, ADAM3A, ADAM7, ADAM9, ADAMDEC1, ADAMTS18, ADAMTS2, ADAMTS3, ADAMTS6, ADAMTS7, ADAMTS8, ADAMTSL2, ADAMTSL4, ADARB1, ADARB2-AS1, ADAT2, ADCK2, ADCK5,
ADCY6, ADCYAP1R1, ADD3, ADGRA3, ADGRB2, ADGRD1, ADGRE2, ADGRE3, ADGRE4P, ADGRE5, ADGRF1, ADGRF2P, ADGRG2, ADGRG3, ADGRG5, ADGRG7, ADGRL1, ADGRL4, ADGRV1, ADIPOR1, ADM, ADNP2, ADO, ADORA2A, ADORA3,
ADPRM, ADRA1B, ADRA2C, ADRM1, ADSS1, ADTRP, AEBP2, AFF2, AFG3L1P, AFG3L2, AGAP3, AGFG2, AGO1, AGPAT2, AGR2, AGRN, AGTPBP1, AGTRAP, AGXT2, AHCYL1, AHCYL2, AHNAK, AHSA2P, AHSP, AICDA,
AIDA, AIFM1, AIFM3, AJAP1, AK5, AK7, AK8, AKAP11, AKAP12, AKAP13, AKAP17A, AKAP4, AKAP6, AKAP8L, AKAP9, AKNAD1, AKR1B1, AKR1B15, AKR1C1, AKR1C3, AKR1C6P, AKR1C8, AKT1S1, AKT2, AKTIP,
ALAD, ALAS2, ALDH1B1, ALDH5A1, ALDH6A1, ALDH7A1, ALDOB, ALG10, ALG3, ALKBH3, ALKBH5, ALOX12B, ALOX15, ALOX15B, ALOX5, ALPI, ALPK1, ALPP, ALYREF, AMACR, AMBN, AMD1, AMDHD1, AMER1, AMER2,
AMFR, AMOT, AMPD3, AMZ2P1, ANAPC10, ANAPC11, ANAPC13, ANAPC15, ANAPC4, ANAPC7, ANG, ANGPTL3, ANGPTL6, ANK3, ANKDD1A, ANKH, ANKHD1, ANKHD1-EIF4EBP3, ANKMY1, ANKRD11, ANKRD13A, ANKRD13B, ANKRD16, ANKRD17, ANKRD18DP,
ANKRD22, ANKRD27, ANKRD29, ANKRD31, ANKRD33B, ANKRD34A, ANKRD42, ANKRD44, ANKRD55, ANKRD6, ANKRD63, ANKRD65, ANKS1A, ANKS1B, ANKS4B, ANKUB1, ANLN, ANO10, ANO4, ANO6, ANO8, ANP32E, ANTKMT, ANXA4, ANXA7,
ANXA9, AOC3, AOC4P, AP1AR, AP1B1, AP2S1, AP3B1, AP3M2, AP3S2, AP4E1, AP4S1, AP5M1, AP5S1, APBA1, APBA2, APC, APC2, APEX2, API5, APLN, APLNR, APLP1, APLP2, APMAP, APOBEC1,
APOBEC3H, APOBEC4, APOC1, APOC1P1, APOC3, APOD, APOL6, APOLD1, APOOL, APPL1, APRT, AQP8, AQR, ARAP2, ARB2A, ARCN1, ARF6, ARFGAP3, ARFGEF2, ARFGEF3, ARFIP1, ARFIP2, ARGFX, ARGLU1, ARHGAP1,
ARHGAP10, ARHGAP11A, ARHGAP17, ARHGAP20, ARHGAP22, ARHGAP23, ARHGAP24, ARHGAP26, ARHGAP29, ARHGAP33, ARHGAP40, ARHGAP42, ARHGAP6, ARHGDIA, ARHGEF16, ARHGEF17, ARHGEF19, ARHGEF2, ARHGEF37, ARHGEF38, ARHGEF39, ARID1A, ARID2, ARID3A, ARID3B,
ARID3C, ARID4A, ARID4B, ARID5B, ARK2N, ARL13B, ARL14, ARL14EP, ARL3, ARL4D, ARL5C, ARL6, ARL6IP4, ARL6IP5, ARL8A, ARMC1, ARMC2, ARMC3, ARMC6, ARMC8, ARMCX2, ARMCX4, ARMCX5, ARMCX5-GPRASP2, ARPC1A,
ARPC5, ARRB2, ARRDC2, ARRDC3, ARRDC5, ARSB, ARSF, ARSJ, ARSL, ART1, ART3, ART4, ARVCF, ARX, ASAH2, ASAP2, ASB10, ASB13, ASB15, ASB17, ASB4, ASCC2, ASCL2, ASF1A, ASF1B,
ASGR1, ASIC1, ASMT, ASNSD1, ASPA, ASPH, ASPHD1, ASPSCR1, ASRGL1, ASTE1, ASTN2, ASXL1, ATAD1, ATCAY, ATF1, ATF3, ATF4, ATF6, ATF7IP2, ATG10, ATG13, ATG16L1, ATG16L2, ATG4D, ATG9B,
ATL1, ATOH8, ATOSA, ATOX1, ATP11A, ATP11AUN, ATP13A1, ATP13A3, ATP13A5, ATP1A1, ATP1A1-AS1, ATP1A3, ATP2A2, ATP2C2, ATP4A, ATP5F1C, ATP5IF1, ATP5MC2, ATP5MC3, ATP5MF, ATP5MF-PTCD1, ATP5PB, ATP5PF, ATP5PO, ATP6V0A1,
ATP6V0A2, ATP6V0A4, ATP6V0CP3, ATP6V0D1, ATP6V0D2, ATP6V1C1, ATP6V1C2, ATP6V1E1, ATP6V1H, ATP8A1, ATP8B1, ATP8B4, ATRN, ATRX, ATXN1, ATXN1L, ATXN2L, ATXN3, ATXN7, ATXN8OS, AUTS2, AVL9, AWAT1, AWAT2, AXDND1,
AXIN2, AZGP1, AZI2, AZIN1, B3GALNT2, B3GALT1, B3GAT1, B3GLCT, B3GNT2, B3GNT3, B3GNT6, B3GNT9, B4GALNT3, B4GALT1, B4GALT2, B4GALT4, B4GALT5, B4GALT6, B4GALT7, B9D2, BAALC, BAALC-AS2, BABAM1, BACE1, BACH2,
BAG2, BAG3, BAHD1, BAIAP2, BAIAP3, BANP, BARD1, BARHL1, BATF3, BAZ1A, BAZ2A, BAZ2B, BBOF1, BBS4, BBS9, BBX, BCAR1, BCAS2, BCAS3, BCAS4, BCAT1, BCCIP, BCL2, BCL2L10, BCL2L13,
BCL2L14, BCL2L2, BCL2L2-PABPN1, BCL3, BCL6B, BCL9, BCLAF1, BCLAF3, BCO1, BCOR, BCORP1, BCRP3, BCS1L, BDH2, BDKRB2, BEND3, BEST2, BEST3, BEX1, BEX2, BFAR, BFSP1, BFSP2, BHLHE23, BHLHE40,
BHMT2, BICD1, BICDL1, BICDL2, BICRA, BIK, BIN1, BIRC2, BIRC6, BIRC7, BIVM, BLCAP, BLM, BLOC1S3, BLOC1S4, BLOC1S6, BLVRA, BMF, BMP2K, BMP4, BMPER, BMPR1B, BMPR2, BMX, BNC2,
BOC, BOD1L2, BPIFA1, BPIFA3, BPIFA4P, BPIFB1, BPIFB4, BPTF, BRCA2, BRCC3, BRD1, BRD9, BROX, BRPF3, BRWD1, BRWD1-AS1, BSG, BSN, BSN-DT, BSPH1, BTAF1, BTBD10, BTBD17, BTBD3, BTBD9,
BTD, BTF3L4, BTF3P11, BTG1, BTG2, BTG3, BTG4, BTLA, BTNL8, BTRC, BUB1B, BYSL, C10orf120, C10orf55, C10orf62, C11orf68, C12orf56, C12orf57, C12orf60, C15orf61, C16orf54, C16orf89, C16orf96, C17orf58, C18ORF21,
C18orf54, C1orf141, C1orf198, C1orf21, C1orf220, C1orf50, C1orf54, C1orf56, C1QTNF2, C1QTNF5, C1R, C20orf144, C20orf173, C21orf58, C22orf23, C22orf31, C2CD2, C2CD4C, C2CD5, C2orf15, C2orf66, C2orf78, C3, C3orf38, C3orf70,
C4BPA, C4BPB, C4orf17, C4orf36, C4orf51, C5AR1, C5orf15, C5orf22, C5orf24, C5orf47, C5orf58, C5orf63, C6orf120, C6orf52, C6orf58, C6orf62, C7, C8A, C8G, C8orf76, C9orf163, C9orf50, CA11, CA13, CA14,
CA4, CAB39, CAB39L, CABIN1, CABLES1, CABP1, CABS1, CACFD1, CACNA1A, CACNA2D1, CACNB3, CACNB4, CACNG5, CADM4, CALCR, CALCRL, CALD1, CALHM2, CALHM3, CALM1, CALM3, CALML3, CALML5, CALU, CAMK1D,
CAMK2D, CAMK2G, CAMK4, CAMKK1, CAMKV, CAMLG, CAMP, CAMSAP2, CAMSAP3, CAMTA1, CAND2, CANX, CAPN1, CAPN11, CAPN3, CAPNS1, CAPRIN1, CAPRIN2, CAPS2, CAPZA3, CARD14, CARD6, CARHSP1, CARINH, CARNMT1,
CARS2, CARTPT, CASC15, CASK, CASKIN1, CASKIN2, CASP14, CASP2, CASP3, CASP6, CAST, CASTOR1, CATSPER1, CATSPERE, CATSPERG, CBARP, CBFA2T3, CBFB, CBLB, CBLC, CBLIF, CBR3, CBR4, CBX3P2, CBX4,
CC2D2A, CC2D2B, CCDC102A, CCDC106, CCDC112, CCDC116, CCDC117, CCDC121, CCDC126, CCDC127, CCDC134, CCDC136, CCDC141, CCDC150, CCDC157, CCDC158, CCDC160, CCDC169, CCDC169-SOHLH2, CCDC171, CCDC175, CCDC178, CCDC180, CCDC198, CCDC24,
CCDC33, CCDC38, CCDC40, CCDC42, CCDC57, CCDC6, CCDC63, CCDC66, CCDC68, CCDC70, CCDC73, CCDC74B, CCDC78, CCDC8, CCDC82, CCDC85B, CCDC86, CCDC88A, CCDC88C, CCDC9, CCDC92, CCDC97, CCKAR, CCKBR, CCL14,
CCL15, CCL21, CCL23, CCL24, CCL28, CCL3, CCL5, CCL8, CCM2L, CCNB1IP1, CCNI2, CCNJ, CCNJL, CCNK, CCNL1, CCNQ, CCNT1, CCNT2, CCNYL1, CCP110, CCR10, CCRL2, CCSAP, CCT2, CCT8,
CD109, CD160, CD164, CD177, CD200R1L, CD207, CD209, CD247, CD274, CD300A, CD300E, CD300LB, CD300LD, CD300LD-AS1, CD302, CD33, CD36, CD37, CD3E, CD44, CD48, CD53, CD6, CD63, CD69,
CD70, CD79A, CD83, CD84, CD8A, CD96, CD99L2, CD99P1, CDA, CDADC1, CDC123, CDC14A, CDC16, CDC25A, CDC25C, CDC27, CDC34, CDC37, CDC40, CDC42BPB, CDC42BPG, CDC42EP1, CDC42EP2, CDC42EP3, CDC42EP4,
CDC45, CDC5L, CDC73, CDCA3, CDCA4, CDCP1, CDH11, CDH12, CDH15, CDH22, CDH24, CDH5, CDHR2, CDHR4, CDK10, CDK12, CDK19, CDK20, CDK5RAP1, CDK5RAP2, CDK6, CDK8, CDKL1, CDKL5, CDKN1A,
CDKN2A, CDKN2AIP, CDKN2B-AS1, CDO1, CDON, CDPF1, CDR2, CDR2L, CDRT7, CDYL, CDYL2, CEACAM1, CEACAM16, CEACAM19, CEACAM20, CEACAM4, CEBPG, CEBPZ, CECR7, CELSR2, CEMP1, CENPBD1P, CENPC, CENPO, CENPP,
CENPQ, CENPU, CENPW, CEP126, CEP131, CEP15, CEP152, CEP19, CEP250, CEP44, CEP55, CEP63, CEP70, CEP78, CEP83, CEPT1, CER1, CERCAM, CERKL, CERS6, CES1, CES1P2, CETP, CFAP107, CFAP119,
CFAP144, CFAP206, CFAP210, CFAP276, CFAP298, CFAP410, CFAP418, CFAP57, CFAP95, CFAP96, CFAP97D1, CFD, CFDP1, CFHR5, CFI, CFL1P1, CFL2, CFTR, CGA, CGB7, CGGBP1, CGRRF1, CHAF1B, CHAMP1, CHAT,
CHCHD10, CHCHD6, CHCHD7, CHD1, CHD1L, CHD2, CHD6, CHD7, CHEK1, CHEK2, CHFR, CHIC2, CHLSN, CHMP1A, CHMP2A, CHMP6, CHMP7, CHN1, CHORDC1, CHP2, CHPF, CHPF2, CHRAC1, CHRDL1, CHRM1,
CHRNA1, CHRNA3, CHRNA5, CHRNB1, CHRNB2, CHRND, CHRNE, CHST11, CHST12, CHST15, CHST2, CHST4, CHST7, CHST9, CHSY1, CIART, CIBAR2, CIDEC, CIMAP2, CIMIP6, CINP, CIRSR, CISD1, CITED1, CIZ1,
CKAP2, CKAP5, CKLF, CKLF-CMTM1, CKM, CKS1B, CLASP2, CLCA2, CLCF1, CLCN2, CLCN6, CLCNKA, CLCNKB, CLDN10, CLDN12, CLDN14, CLDN16, CLDN17, CLDN18, CLDN22, CLDN25, CLDN4, CLDN7, CLDN8, CLDND1,
CLDND2, CLEC2B, CLEC3A, CLEC3B, CLEC4C, CLEC4M, CLEC5A, CLEC6A, CLECL1, CLGN, CLIC2, CLIC3, CLIC4, CLIC6, CLINT1, CLIP1, CLIP2, CLIP4, CLK4, CLMB, CLN5, CLOCK, CLPB, CLRN3, CLSTN1,
CLTCL1, CLUHP3, CLYBL, CMA1, CMAHP, CMAS, CMBL, CMC1, CMC4, CMPK1, CMSS1, CMTM2, CMTM4, CMTM7, CMTM8, CMTR1, CNBD1, CNBD2, CNDP1, CNFN, CNGA2, CNGB3, CNIH1, CNIH3, CNKSR2,
CNKSR3, CNN2, CNNM2, CNNM3, CNOT1, CNOT8, CNPY3, CNTNAP1, COA1, COA4, COA6, COBLL1, COG1, COG3, COG4, COG5, COG6, COG7, COL10A1, COL16A1, COL5A1, COL5A2, COL5A3, COL6A1, COL9A1,
COL9A2, COLCA1, COMMD2, COMMD5, COMMD6, COMP, COPB1, COPE, COPG1, COPG2, COPS3, COQ10A, COQ2, COQ4, CORIN, CORO1C, CORO2B, CORO6, COTL1, COX18, COX6B2, COX6C, COX7B, COX7C, CP,
CPA1, CPA3, CPA6, CPAP, CPEB3, CPEB4, CPED1, CPLX3, CPN1, CPN2, CPNE1, CPNE2, CPNE5, CPO, CPT1A, CPTP, CPXM1, CPXM2, CR1, CR2, CRACR2A, CRACR2B, CRAMP1, CRB2, CREB3,
CREG1, CREG2, CRIP2, CRISP2, CRISPLD1, CRKL, CRLF1, CRLF2, CRLF3, CRMA, CROCC, CRTC2, CRTC3, CRX, CRYAA, CRYAB, CRYBB1, CRYGA, CRYGN, CRYL1, CRYM, CRYZL1, CS, CSAG1, CSDC2,
CSF1, CSF2RA, CSF2RB, CSF3R, CSN1S2AP, CSN3, CSNK2A1, CSRNP2, CSRNP3, CSRP1, CSRP3, CST13P, CST4, CST8, CSTPP1, CTC1, CTDSP1, CTF1, CTNNA3, CTNND1, CTPS2, CTR9, CTSD, CTSF, CTSH,
CTSLP8, CTTNBP2, CTXN1, CUL2, CUX1, CUX2, CWC15, CWF19L2, CX3CL1, CX3CR1, CXCL1, CXCL16, CXCL17, CXCL2, CXCL3, CXCL5, CXCR3, CXCR4, CXXC5, CYB561D1, CYB561D2, CYBC1, CYBRD1, CYC1, CYFIP1,
CYFIP2, CYGB, CYP1A1, CYP26A1, CYP2A6, CYP2B7P, CYP2F1, CYP2G1P, CYP4A11, CYP4A22, CYP4B1, CYP4F11, CYP4F2, CYP4F22, CYP4F24P, CYP4F8, CYP4X1, CYP4Z1, CYP4Z2P, CYP51A1, CYP7A1, CYP7B1, CYRIA, CYS1, CYTH3,
CYTIP, D21S2088E, D2HGDH, DAAM2, DAB2IP, DACH1, DACT1, DACT3, DAGLA, DANCR, DAP3, DAPK1, DAZAP2, DBF4, DBF4B, DBN1, DBNDD1, DBNDD2, DCAF10, DCAF11, DCAF12, DCAF13, DCAF17, DCAF5, DCAF8L1,
DCBLD1, DCBLD2, DCDC1, DCK, DCLRE1C, DCN, DCPS, DCTD, DCTN1, DCTN2, DCTN3, DCUN1D4, DCUN1D5, DDAH1, DDAH2, DDB2, DDHD1, DDIT3, DDIT4, DDIT4L, DDO, DDX17, DDX21, DDX23, DDX27,
DDX39B, DDX3X, DDX3Y, DDX4, DDX43, DDX49, DDX50, DDX53, DDX59, DDX6, DDX60, DEDD2, DEF8, DEFB104A, DEFB104B, DEFB116, DEFB118, DEFB123, DEFB125, DEFB128, DEFB129, DEFB132, DEK, DENND10, DENND10P1,
DENND1A, DENND1C, DENND2A, DENND5A, DENND5B, DENND6A, DENND6B, DEPDC1, DEPDC1B, DEPTOR, DERL1, DESI1, DGCR5, DGCR6, DGCR6L, DGCR8, DGKE, DGKG, DGKZ, DHDH, DHRS12, DHRS2, DHRS3, DHRS7B, DHRS7C,
DHRSX, DHTKD1, DHX29, DHX32, DHX38, DIABLO, DIAPH3, DIPK1B, DIRAS3, DIS3, DISP2, DIXDC1, DKFZP434A062, DKFZP434J0226, DKFZP586I1420, DKKL1, DLAT, DLEC1, DLEU1, DLEU2, DLEU7, DLG5, DLGAP2, DLGAP4, DLK2,
DLL3, DLX1, DLX2, DLX6-AS1, DMAC2L, DMAP1, DMBT1, DMBX1, DMC1, DMGDH, DMP1, DMRT3, DMXL1, DNAAF19, DNAAF2, DNAAF3, DNAAF4-CCPG1, DNAAF9, DNAH14, DNAH6, DNAJA2, DNAJB2, DNAJB3P, DNAJB6, DNAJC1,
DNAJC10, DNAJC12, DNAJC15, DNAJC18, DNAJC19, DNAJC22, DNAJC24, DNAJC25, DNAJC25-GNG10, DNAJC28, DNAJC30, DNAJC4, DNAJC5G, DNAJC9, DNAJC9-AS1, DNAL1, DNASE1L3, DNM1, DNMBP, DNMBP-AS1, DNMT1, DNMT3L, DOC2A, DOCK10, DOCK4,
DOCK8, DOCK8-AS1, DOCK9, DOK5, DOLK, DOLPP1, DONSON, DOP1B, DORIP1, DPCD, DPH1, DPH6, DPM1, DPP10, DPP3, DPP8, DPP9, DPPA3, DPRX, DPY19L1, DPY19L4, DPYD, DPYSL5, DRAM1, DRAM2,
DRAP1, DRAXIN, DRC2, DRC4, DRD3, DRG1, DRGX, DROSHA, DRP2, DSCAM, DSCAM-AS1, DSE, DSP, DSPP, DST, DSTYK, DTNB, DTNBP1, DTWD1, DTWD2, DTX4, DUOX2, DUOXA2, DUS1L, DUS4L,
DUSP1, DUSP10, DUSP11, DUSP14, DUSP15, DUSP18, DUSP22, DUSP28, DUSP3, DUSP4, DUSP5, DUSP6, DUSP7, DUSP9, DUT, DUXA, DXO, DYDC1, DYDC2, DYNC1LI2, DYNC2H1, DYNC2LI1, DYNLRB1, DYNLT1, DYRK1B,
DYRK3, DYSF, DZIP1L, DZIP3, E2F3, E2F4, E2F7, EAF2, EARS2, EBF1, EBI3, EBNA1BP2, ECE1, ECE2, ECHDC2, ECI2, ECSCR, ECT2, EDA, EDARADD, EDC4, EDEM1, EDEM3, EEF1A1, EEF1A2,
EEF1D, EEF1E1, EEF1E1-BLOC1S5, EEF2K, EEIG1, EEPD1, EFCAB3, EFHB, EFHD1, EFNA1, EFNA3, EFNA4, EFNA5, EFR3B, EFTUD2, EGFLAM, EGLN1, EGLN2, EGLN3, EGR2, EHBP1, EID1, EID2, EID2B, EIF1,
EIF1AX, EIF1AY, EIF1B, EIF2A, EIF2AK3, EIF2B3, EIF2B4, EIF2B5, EIF3A, EIF3G, EIF3K, EIF3L, EIF3M, EIF4G2, EIF4G3, EIF5, EIF6, ELAC1, ELANE, ELAVL4, ELF5, ELK1, ELK3, ELL2, ELMOD1,
ELN, ELOVL3, ELP6, EMC10, EME2, EMID1, EMILIN2, EML2, EML4, EML5, EML6, EMP3, ENAH, ENDOD1, ENDOG, ENDOV, ENO1, ENO1-AS1, ENOSF1, ENPEP, ENTPD1, ENTPD3, ENTPD5, ENTPD7, ENTREP1,
EOGT, EOMES, EP300, EPAS1, EPB41, EPB41L2, EPB41L4A, EPB41L4A-AS1, EPB42, EPC1, EPC2, EPCIP, EPCIP-AS1, EPG5, EPHA10, EPHX1, EPHX4, EPM2A, EPN1, EPOP, EPS15, EPS8L1, EPSTI1, EPX, ERBB3,
ERBIN, ERC1, ERCC1, ERCC6, ERF, ERGIC1, ERGIC2, ERH, ERI1, ERI2, ERICH1, ERICH5, ERMAP, ERMP1, ERN1, ERN2, ERO1B, ERP29, ERRFI1, ERVV-1, ESF1, ESPL1, ESPN, ESR1, ESR2,
ESRRB, ESYT2, ESYT3, ETFA, ETFB, ETHE1, ETNPPL, ETV2, ETV5, ETV6, EVA1A, EVA1C, EVI2B, EVX2, EWSR1, EXO1, EXO5, EXOC1, EXOC3L2, EXOC5, EXOSC1, EXOSC10, EXOSC3, EXT1, EXTL3,
EYA1, EYA4, EZH1, F11R, F12, F2R, F2RL2, F3, F5, FA2H, FAAP100, FABP12, FABP5, FABP5P3, FADS3, FAF1, FAHD2A, FAIM, FAM107B, FAM110A, FAM110C, FAM110D, FAM117B, FAM120B, FAM131C,
FAM133B, FAM138D, FAM13A, FAM149A, FAM151A, FAM151B, FAM162A, FAM163B, FAM167A, FAM167A-AS1, FAM169A, FAM170B, FAM171B, FAM177A1, FAM180A, FAM184A, FAM20B, FAM216A, FAM217A, FAM222A, FAM227B, FAM229B, FAM241A, FAM24A, FAM32A,
FAM3B, FAM47E-STBD1, FAM53B, FAM53C, FAM78A, FAM81B, FAM86HP, FAM8A1, FANCE, FANK1, FAP, FARP2, FAS, FAS-AS1, FASTKD2, FASTKD3, FATE1, FBH1, FBN1, FBP2, FBRSL1, FBXL15, FBXL17, FBXL3, FBXL8,
FBXO21, FBXO27, FBXO28, FBXO3, FBXO30, FBXO32, FBXO33, FBXO4, FBXO40, FBXO43, FBXO46, FBXO47, FBXO6, FBXO8, FBXO9, FBXW12, FBXW4, FBXW5, FBXW7, FCAR, FCER2, FCGRT, FCHSD1, FCHSD2, FCMR,
FCN1, FCN2, FCN3, FCRLB, FDX1, FDXR, FECH, FEM1A, FER, FERMT2, FGD1, FGD3, FGD4, FGD6, FGF12, FGF18, FGF19, FGF6, FGFR1, FHIP1A, FHIP1B, FHL1, FHOD1, FIBP, FILIP1L,
FIMP1, FIP1L1, FITM2, FKBP10, FKBP1B, FKBP2, FKRP, FLCN, FLG2, FLI1, FLJ13224, FLJ22184, FLJ25758, FLJ40194, FLJ42351, FLJ44511, FLJ45079, FLT1, FLT3, FLT3LG, FLT4, FLYWCH1, FMC1, FMNL3, FNDC3A,
FNDC4, FNDC7, FNIP1, FOLR1, FOLR2, FOLR3, FOSB, FOSL1, FOXA3, FOXB1, FOXJ1, FOXL2, FOXL2NB, FOXN3, FOXO4, FOXP3, FOXP4, FPGS, FPR1, FPR2, FPR3, FRAT1, FREM1, FREM3, FRG1,
FRG1BP, FRG2C, FRK, FRMD5, FRMD6, FRMD6-AS1, FRMD7, FRRS1L, FRS3, FRYL, FRZB, FSCB, FSCN2, FSCN3, FSIP2, FST, FTH1, FTLP10, FTX, FUBP3, FUCA1, FUNDC1, FUT3, FUT6, FXR1,
FXYD2, FXYD5, FXYD6, FXYD6-FXYD2, FYCO1, FYN, FYTTD1, FZD6, FZR1, G2E3, G3BP1, G6PC2, GAA, GAB3, GAB4, GABARAP, GABPA, GABPB1, GABPB1-IT1, GABRA3, GABRR1, GABRR3, GADD45B, GADL1, GAGE10,
GAL3ST1, GAL3ST4, GALNT16, GALNT2, GALNT3, GALNT5, GALNT6, GALNT7, GALNT9, GALNTL5, GALR3, GAPT, GAPVD1, GARIN1A, GARIN1B, GARIN5A, GARIN5B, GARIN6, GARS1, GART, GAS1, GAS2, GAS2L1, GASK1B, GAST,
GATA3, GATB, GATC, GATD3, GBE1, GBP3, GBX1, GCC1, GCH1, GCLC, GCLM, GCM1, GCNT1, GCNT3, GDAP1, GDAP2, GDE1, GDF11, GDF15, GDF3, GDI2, GDPD4, GDPD5, GEMIN2, GEMIN7,
GEMIN8, GFAP, GFER, GFI1B, GFOD1, GFRA3, GGA1, GGA2, GGCT, GGN, GGPS1, GH1, GIMAP4, GIMAP5, GIMAP7, GINS3, GINS4, GIPC1, GIPR, GIT2, GJA10, GJA3, GJA8, GJB1, GJB2,
GJB6, GJC1, GJD3, GJD4, GKAP1, GKN1, GLA, GLB1L2, GLB1L3, GLCCI1, GLG1, GLI1, GLIPR1L2, GLIPR2, GLMN, GLOD5, GLRA2, GLRA4, GLRX2, GLS2, GLT8D2, GLTP, GLTPD2, GLYAT, GLYATL1,
GMCL2, GMEB2, GMFB, GMNC, GMPR, GNA11, GNA15, GNAI3, GNAS, GNAT2, GNAT3, GNAZ, GNG2, GNG4, GNG7, GNG8, GNPDA1, GNPDA2, GNS, GOLGA1, GOLGA5, GOLGA8A, GOLGB1, GOLT1B, GON7,
GORAB, GPA33, GPALPP1, GPAT3, GPAT4, GPATCH8, GPBP1, GPC4, GPCPD1, GPD1, GPD2, GPHN, GPI, GPM6B, GPN1, GPN3, GPNMB, GPR15LG, GRK2, GRK3, HAPSTR1, HDHD5, HIKESHI, HYCC1, IFT38,
INKA1, INTS11, KNL1, LINC02389, LINC02872, LINC02909, LINC02913, LINC02914, LINC02915, LINC03042, LINC03122, LINC03124, LINC03147, LRMDA, LRRC8C-DT, LTAP1, LYLDT1, MAJIN, MCRIP2, MCUB, MIA2, MIMS2, MINDY3, MIR4453HG, MISO1,
MIX23, MOSMO, MRNIP, MTRES1, NHSL1-AS1, NIBAN1, NIBAN3, NKAPD1, NOP53, ODAD1, ODAD2, PABIR1, PAXX, PCOTH, PEX39, PGGHG, PHAF1, PHETA1, PIERCE1, POFUT3, POU2AF3, PRMT2IP, PRXL2A, PRXL2B, PSMA3-AS1,
PSME3IP1, RETREG1, REX1BD, RFLNA, RFLNB, RIMOC1, RIOX1, RIPOR1, RLIG1, RTL8B, RTL8C, RTRAF, RUSF1, SACK1A, SACK1B, SACK1C, SACK1D, SAMTOR, SAXO5, SHFL, SINHCAF, SIRAL1, SLC19A4P, SLEAR, SLF1,
SLF2, SLIRP-OT1, SLX9, SPACA9, SPATA31F1, SPATA31H1, SPEN-AS1, SPINDOC, SPMIP2, SPMIP3, SPRING1, STMP1, STYXL2, SVBP, TAFA2, TAFA3, TAFA4, TCIM, TEDC1, TENT5C, TEX47, TEX55, TEX56P, TLCD3B, TMEM121B,
TMEM273, TRMO, TSLIG3A, VCF2, VEGFD, VSIR, VXN, YJU2B, ZBED8L, ZC3H11D, ZFTRAF1
